FTH1 (Homo sapiens): relations recorded in MSigDB transcription factor motif sets

FTH1 has its expression controlled by ETS2; GATA1; MAZ.